PMC3377115-emmm0003-0726-SD7.xls-ESR1 Positive module-SYMBOL ESR1
Homo sapiens, Enrichr library Rummagene transcription factors

Study: PMC3377115
Set type: gene sets mined from supplementary tables of open-access papers
Resource: https://rummagene.com/

Genes (262):
AAR2 ABAT ABCA3 ABCC8 ABCD3 ABHD14A ABLIM3 ACOX2 ACOX3 ADIPOR2 AFTPH AGR2 AGTR1 AKR7A2 AKR7A3 AKR7L ALCAM AMIGO2 ANXA9 APBB2 APBB3 APH1B AREG ASAH1 ASTN2
ATP9A BBS1 BCAS1 BCOR BEX1 BEX2 BMERB1 CA12 CACFD1 CACNG1 CAMK2N1 CAMLG CBFA2T3 CD2BP2 CDK20 CDK5RAP3 CERS4 CFAP298 CFAP45 CFB CHAD CIAO3 CIB1 CIRBP CITED1
CLBA1 CLGN CNNM4 COA3 COASY COQ6 COX6C CPB1 CREBL2 CTNND2 CTSF CYB5R1 CYP2B6 DCXR DHCR24 DHRS2 DIO1 DNAAF1 DNAJC1 DNAJC12 DNALI1 DUSP5 DZANK1 E4F1 ECI1
EEF1A2 EEIG1 EGLN2 EGR3 ELOVL2 ELOVL5 EMP2 EPS15L1 ERBB4 ESR1 ETNK2 EVL EXD2 F7 FAM114A2 FAM13B FAM234B FBP1 FDXR FOXA1 FUT8 GALNT6 GALNT7 GATA3 GDF15
GFRA1 GLI3 GLRB GLS2 GOLGA1 GP2 GPD1L GPR162 GPRC5A GRIA2 GSTM3 GSTZ1 HDAC11 HEBP1 HEMK2 HEXIM1 HHAT HSD17B4 HSPA2 HSPB1 IARS2 IER3 IFT38 IFT88 IL6ST
ING2 INPP5J IRS1 IRX5 KCNJ3 KIAA0040 KIAA0753 KIF13B KIF16B LDLRAD4 LRBA LRIG1 LRP2 MAN2B2 MCCC2 MGMT MINDY1 MIPEP MISP MKS1 MPG MREG MRPS27 MRPS30 MRTFB
MST1 MST1L MSX2 MYB MYLIP NAT1 NAT2 NDE1 NDUFAF1 NDUFAF3 NEDD4L NEK4 NHERF1 NME5 NOS1AP NR2E3 NUBP1 OCEL1 OVGP1 OVOL2 PAXIP1 PDCD4 PDZK1 PDZK1P1 PEX12
PEX7 PGR PIGQ PIGT PIGV PLA2G10 PLAT PLS1 PNPO POLR2L PRR13 PRR15L PRSS23 PTPN13 PTPRT PVALB QDPR RAB11FIP1 RAB26 RAMP1 RAPGEF6 RBKS REEP5 REPS2 RIC8B
RLN1 RLN2 RNF43 ROGDI RPH3AL RSAD1 SCCPDH SCUBE2 SEC14L2 SERPINA3 SERPINA5 SERPINB6 SIDT1 SLC16A6 SLC22A4 SLC27A2 SLC38A1 SLC67A1 SLC9A1 SNRNP25 SORD SOX12 SPOP SPR SREBF1
SSBP2 SSH3 STUB1 SURF1 SYNJ2BP SYT13 TBC1D9 TBX3 TESMIN TEX264 TFF1 TFF3 TJP3 TMEM80 TMEM9B TNNT1 TOB1 TOM1L1 TPD52 TPSG1 TTC12 TUFT1 UBXN8 UEVLD UNG
UQCC1 WDR25 WFDC2 XBP1 ZMYND10 ZMYND8 ZNF217 ZNF235 ZNF239 ZNF263 ZNF281 ZNF446
